protein tyrosine kinase collagen receptor activity
Sus scrofa, Gene Ontology annotations

Combining with collagen and transmitting the signal from one side of the membrane to the other to initiate a change in cell activity by catalysis of the reaction: ATP + a protein-L-tyrosine = ADP + a protein-L-tyrosine phosphate.

Identifier: GO:0038062
Synonyms: collagen RTK activity
Parent terms: is a transmembrane receptor protein tyrosine kinase activity; is a collagen receptor activity
Aspect: molecular function
Evidence codes: IBA biological aspect of ancestor; IEA electronic annotation

Genes annotated directly (2):
- DDR1 (discoidin domain receptor tyrosine kinase 1): enables, IEA
- DDR2 (discoidin domain receptor tyrosine kinase 2): enables, IBA; IEA
